Organism: Homo sapiens
Source: Enrichr library Rummagene transcription factors
Set type: gene sets mined from supplementary tables of open-access papers
Resource: https://rummagene.com/

Genes (67):
AR, ARID3A, ARNT, CEBPA, CREB1, CTCF, E2F1, EGR1, ELF5, ELK1, ELK4, EN1, ESR1, ETS1, FOXA1, FOXA2, FOXC1, FOXD1, FOXF2, FOXO3, FOXQ1, GABPA, GATA2, GATA3, HLF,
HLTF, HNF1B, HOXA5, INSM1, IRF1, IRF2, JUN, KLF4, MAFB, MAX, MEF2A, MYB, MYCN, NFE2L2, NFKB1, NFYA, NHLH1, NKX3-2, NR3C1, NR4A2, PAX6, PBX1, PLAG1, PPARG, RORA,
RREB1, RUNX1, SOX2, SOX5, SOX9, SP1, SRF, STAT3, TBP, TBXT, TEAD1, TFAP2A, TFCP2L1, YY1, ZEB1, ZFX, ZNF423

Set: PMC3937125-pcbi.1003490.s007.csv--HLF HLF
Study: PMC3937125
